# positive regulation of lactation

Organism: Macaca mulatta
Source: Gene Ontology annotations
Aspect: biological process
Evidence codes: IBA biological aspect of ancestor

Any process that activates or increases the frequency, rate or extent of lactation.

Genes annotated directly (1):
- PRL (prolactin): involved in, IBA

Identifier: GO:1903489
Synonyms: up regulation of lactation; up-regulation of lactation; upregulation of lactation
Parent terms: is a positive regulation of secretion; is a positive regulation of developmental process; is a positive regulation of multicellular organismal process; is a regulation of lactation
Regulates: positively regulates lactation
